ube2d1
Homo sapiens, Harmonizome dataset GeneRIF Biological Term Annotations

ubiquitin-conjugating enzyme E2D 1. The modification of proteins with ubiquitin is an important cellular mechanism for targeting abnormal or short-lived proteins for degradation. Ubiquitination involves at least three classes of enzymes: ubiquitin-activating enzymes, or E1s, ubiquitin-conjugating enzymes, or E2s, and ubiquitin-protein ligases, or E3s. This gene encodes a member of the E2 ubiquitin-conjugating enzyme family. This enzyme is closely related to a stimulator of iron transport (SFT), and is up-regulated in hereditary hemochromatosis. It also functions in the ubiquitination of the tumor-suppressor protein p53 and the hypoxia-inducible transcription factor HIF1alpha by interacting with the E1 ubiquitin-activating enzyme and the E3 ubiquitin-protein ligases. Two transcript variants encoding different isoforms have been found for this gene. [provided by RefSeq, Mar 2011] (NCBI Entrez Gene Database, 7321)

Set type: biological term
Association: gene-biological term associations from literature-supported statements describing functions of genes
Measurement: association by literature curation

Genes (3):
TRIM21 UBE2D1 UBE2E1
